# hay

Organism: Drosophila melanogaster
Source: FlyEnrichr library GO Molecular Function 2018
Set type: genes annotated to a Gene Ontology molecular function

Genes (31):
CG31145, fu, Stlk, sqa, PKD, Erk7, for, Cdc2rk, trc, PhKgamma, CG5790, CG3008, CG12147, SAK, CG10177, CG1227, Pink1, CG9222, polo, Taf1, Strn-Mlck, Tlk, dco, babo, Pitslre,
Hipk, Pkc98E, Pkn, Rok, aPKC, gish
